# Malignant Fever

Organism: Homo sapiens
Source: Rat Genome Database disease ontology annotations
Evidence codes: IAGP association of genotype and phenotype

Genes annotated directly (1):
- RYR1 (ryanodine receptor 1): IAGP from ClinVar; IAGP from ClinVar PMID:10051009; IAGP from ClinVar PMID:10352931; 70 more

Identifier: DOID:9005320
Synonyms: Fulminating hyperpyrexia; Pharmacogenic myopathy
Parent terms: is a malignant hyperthermia
